# glycogen catabolic process

Organism: Candida albicans SC5314
Source: Gene Ontology annotations
Aspect: biological process
Evidence codes: IBA biological aspect of ancestor; IMP mutant phenotype

The chemical reactions and pathways resulting in the breakdown of glycogen, a polydisperse, highly branched glucan composed of chains of D-glucose residues.

Genes annotated directly (2):
- GPH1 (glycogen phosphorylase): acts upstream of or within, IMP PMID:36840583 | involved in, IBA
- GDB1 (bifunctional 4-alpha-glucanotransferase/amylo-alpha-1,6-glucosidase): acts upstream of or within, IMP PMID:36840583 | involved in, IBA

Further genes annotated to more specific terms (7):
- ATG12
- ATG18
- CAALFM_C100860WA (uncharacterized protein)
- CAALFM_C103330CA (uncharacterized protein)
- CAALFM_C302930WA (uncharacterized protein)
- CAALFM_C405350WA (uncharacterized protein)
- SPO72 (Spo72p)

Identifier: GO:0005980
Synonyms: glycogen breakdown; glycogen catabolism; glycogen degradation; glycogenolysis
Parent terms: is a glycogen metabolic process; is a glucan catabolic process
Child terms with annotated genes: glycophagy (7)
